mesodermal cell migration (GO:0008078)
Mus musculus, miEAA, GO Annotations indirect mature

microRNAs (4):
mmu-miR-183-5p, mmu-miR-124-5p, mmu-miR-30e-5p, mmu-miR-19a-3p
